CD82 (Homo sapiens): relations recorded in curated interaction databases

CD82 interacts with ADAM10 (IntAct) [PMID 26686862]; AMFR (BioGRID) [PMID 18037895, 32555380]; ATF1 (BIND) [PMID 15806162]; ATF2 (BIND) [PMID 15546613]; BCL3 (BIND) [PMID 15829968]; BDKRB2 (IntAct/BioGRID) [PMID 28298427]; BIRC2 (IntAct/BioGRID) [PMID 30561431]; CANX (HPRD) [PMID 11350933]; CD151 (BioGRID) [PMID 15492270]; CD19 (IntAct/BioGRID/HPRD) [PMID 7636191, 9804823, 25241761]; CD4 (BioGRID/HPRD) [PMID 7636191]; CD46 (BioGRID) [PMID 10741407]; CD53 (BioGRID/HPRD) [PMID 8816400, 9862348]; CD63 (BioGRID/HPRD) [PMID 9759843]; CD81 (BioGRID/HPRD) [PMID 8816400, 9862348]; CD9 (IntAct/BioGRID) [PMID 15492270, 26686862]; CDCP1 (BioGRID) [PMID 32555380]; CHRM5 (IntAct/BioGRID) [PMID 28298427]; CHUK (BIND) [PMID 15494311, 15808510]; CREB1 (BIND) [PMID 15806162]; CREB3 (IntAct/BioGRID) [PMID 21516116, 31515488]; CREBBP (BIND) [PMID 15808510]; CTNNB1 (BIND) [PMID 15592430, 15829968]; E2F1 (BIND) [PMID 11799067, 15574337]; E2F2 (BIND) [PMID 15574337].
CD82 interacts with E2F3 (BIND) [PMID 15574337]; E2F4 (BIND) [PMID 11799067, 15525513, 15782160]; EGFR (BioGRID/HPRD) [PMID 10985391]; ELK1 (BIND) [PMID 15806162]; EP300 (BIND) [PMID 15494311]; ERBB2 (BIND/BioGRID/HPRD) [PMID 14576349, 15380516]; ERBB3 (BioGRID/HPRD) [PMID 14576349]; ERCC3 (BIND) [PMID 15893730]; ESR1 (BIND) [PMID 15808510]; ESX1 (BIND) [PMID 15897875]; FFAR2 (IntAct/BioGRID) [PMID 32296183]; GGT1 (BioGRID) [PMID 9862348]; GTF2B (BIND) [PMID 15897875]; H3-4 (BIND) [PMID 15494311]; HBEGF (BioGRID/HPRD) [PMID 10749879]; HDAC3 (BIND) [PMID 15494311, 15829968]; HLA-A (HPRD) [PMID 8816400]; HLA-DMA (HPRD) [PMID 9759843]; HLA-DMB (BioGRID/HPRD) [PMID 9759843]; HLA-DOB (BioGRID) [PMID 9759843]; HLA-DRA (BioGRID/HPRD) [PMID 9759843]; HNRNPH1 (BioGRID) [PMID 26760575]; IFI35 (BIND) [PMID 15380516]; IGSF8 (BioGRID/HPRD) [PMID 12750295]; IKBKB (BIND) [PMID 15494311].
CD82 interacts with ITGA3 (HPRD) [PMID 8757325]; ITGA4 (HPRD) [PMID 8757325]; ITGA6 (HPRD) [PMID 8757325]; ITGAL (BioGRID) [PMID 10602019]; ITGB1 (HPRD) [PMID 8757325]; ITGB2 (HPRD) [PMID 10602019]; JUN (BIND) [PMID 15546613, 15806162]; KAT5 (BIND) [PMID 15829968]; KLF2 (BIND) [PMID 15735666]; KLRC1 (IntAct/BioGRID) [PMID 32296183]; LGALS3BP (BioGRID) [PMID 20581239]; LRP1 (HPRD) [PMID 9804823]; MAP3K1 (BIND) [PMID 15829968]; MBD1 (BIND) [PMID 14633992]; MBD2 (BIND) [PMID 14633992]; MBD3 (BIND) [PMID 14633992]; MECP2 (BIND) [PMID 14633992]; MED1 (BIND) [PMID 15989967]; MS4A1 (HPRD) [PMID 8816400]; MYC (BIND) [PMID 15856024]; MYCN (BIND) [PMID 15660126]; NAT8B (BioGRID) [PMID 33961781]; NCOA3 (BIND) [PMID 15808510]; NCOR1 (BIND) [PMID 15829968]; NCOR2 (BIND) [PMID 15494311].
CD82 interacts with NFKB1 (BIND/IntAct/BioGRID) [PMID 15494311, 15829968, 25241761]; NUP88 (IntAct/HPRD) [PMID 16169070]; ORC2 (BIND) [PMID 15910003]; PIAS2 (BIND) [PMID 15580267]; POLR2A (BIND) [PMID 15565158, 15808510, 15829968, 15899964]; PTGFRN (BioGRID/HPRD) [PMID 11278880]; RB1 (BIND) [PMID 15716956]; RBCK1 (IntAct/BioGRID) [PMID 30561431]; RBL2 (BIND) [PMID 15525513]; RELA (BIND) [PMID 15494311, 15652748, 15660126]; RNF31 (IntAct/BioGRID) [PMID 30561431]; RUVBL1 (BIND) [PMID 15829968]; RUVBL2 (BIND) [PMID 15829968]; SERPINB13 (BIND) [PMID 15829968]; SMIM3 (IntAct/BioGRID) [PMID 32296183]; SP1 (BIND) [PMID 11988536]; SRF (BIND) [PMID 15806162]; TAB2 (BIND) [PMID 15829968]; TAF1 (BIND) [PMID 15899964, 15988478]; TIMP1 (IntAct) [PMID 28030805]; TNIP1 (IntAct/BioGRID) [PMID 30561431]; TNIP2 (IntAct/BioGRID) [PMID 30561431]; TRAF2 (IntAct/BioGRID) [PMID 30561431]; UBE2D1 (BIND) [PMID 15494311]; VANGL1 (IntAct/HPRD) [PMID 15205336].
CD82 interacts with XRCC5 (BIND) [PMID 15910003]; YWHAE (BIND) [PMID 15494311]; ZBTB17 (BIND) [PMID 15856024]; ZBTB33 (BIND) [PMID 15543138].